# metal resistance: decreased (lithium)

Organism: Candida albicans SC5314
Source: Candida Genome Database phenotype annotations

Genes whose perturbation gives this phenotype (1):
- SOD2 (superoxide dismutase): overexpression, heterozygous diploid, classical genetics PMID:12898709

Parent terms: is a metal resistance: decreased
